Transcription factor: SNAI2 (snail family transcriptional repressor 2) (part 2 of 4)
Species: Homo sapiens
Database: TFLink, small- and large-scale evidence

Targets, continued:
EFNA4, EFNA5, EFNB1, EFNB2, EFNB3, EFR3B, EFS, EGF, EGFL7, EGFR, EGLN2, EGLN3, EGR1, EGR2, EHBP1, EHBP1L1, EHD1, EHD2, EHD3, EHD4, EHF, EHHADH, EHMT1, EHMT2, EI24,
EID1, EID2B, EID3, EIF1, EIF1AD, EIF1AY, EIF1B, EIF2A, EIF2AK1, EIF2AK2, EIF2AK3, EIF2AK4, EIF2B1, EIF2B2, EIF2B3, EIF2B4, EIF2B5, EIF2D, EIF2S1, EIF2S2, EIF2S3, EIF3A, EIF3B, EIF3D, EIF3E,
EIF3F, EIF3G, EIF3I, EIF3J, EIF3K, EIF3L, EIF3M, EIF4A2, EIF4A3, EIF4B, EIF4E, EIF4E2, EIF4E3, EIF4EBP1, EIF4ENIF1, EIF4G1, EIF4G2, EIF4G3, EIF5, EIF5A, EIF5A2, EIF5B, EIF6, EIPR1, ELAC1,
ELAC2, ELANE, ELAPOR1, ELAPOR2, ELAVL1, ELAVL2, ELAVL3, ELF1, ELF2, ELF4, ELF5, ELFN2, ELK1, ELK4, ELL, ELL3, ELMO1, ELMO2, ELMO3, ELMOD3, ELN, ELOB, ELOC, ELOF1, ELOVL1,
ELOVL2, ELOVL4, ELOVL6, ELOVL7, ELP1, ELP2, ELP4, ELP5, ELP6, EMB, EMC1, EMC10, EMC2, EMC3, EMC4, EMC6, EMC7, EMC8, EMC9, EME1, EME2, EMID1, EMILIN2, EML1, EML2,
EML3, EML4, EML5, EML6, EMP1, EMP3, EMX1, EMX2, EN1, ENAH, ENC1, ENDOD1, ENDOV, ENG, ENGASE, ENKD1, ENKUR, ENO1, ENO2, ENO3, ENOPH1, ENOSF1, ENOX1, ENPP2, ENPP3,
ENPP4, ENPP5, ENSA, ENTPD2, ENTPD6, ENTPD7, ENTPD8, ENTREP2, ENY2, EOLA1, EOLA2, EOMES, EP400, EP400P1, EPAS1, EPB41, EPB41L1, EPB41L3, EPB41L4A, EPB41L4B, EPC2, EPCAM, EPG5, EPHA1, EPHA10,
EPHA2, EPHA6, EPHA7, EPHB1, EPHB4, EPHB6, EPHX3, EPHX4, EPM2A, EPN1, EPN3, EPOR, EPPK1, EPRS1, EPS15, EPS15L1, EPS8, EPS8L1, EPS8L2, ERAL1, ERAP1, ERBB2, ERBB3, ERBB4, ERBIN,
ERC1, ERC2, ERCC1, ERCC2, ERCC3, ERCC4, ERCC5, ERCC6, ERCC6L2, EREG, ERF, ERFE, ERG, ERGIC1, ERGIC2, ERH, ERI2, ERI3, ERICH1, ERICH6B, ERLEC1, ERLN, ERMAP, ERMARD, ERMN,
ERMP1, ERO1A, ERO1B, ERP29, ERP44, ERRFI1, ERV3-1, ERVK3-1, ERVMER34-1, ESAM, ESCO1, ESCO2, ESPL1, ESPN, ESR1, ESR2, ESRP1, ESRP2, ESRRA, ESRRG, ESYT1, ESYT2, ESYT3, ETAA1, ETF1,
ETFBKMT, ETFDH, ETFRF1, ETHE1, ETNK2, ETNPPL, ETS2, ETV1, ETV2, ETV4, ETV5, ETV6, ETV7, EVA1A, EVA1C, EVC, EVC2, EVI2A, EVI5L, EVL, EVPL, EWSR1, EXD1, EXD2, EXD3,
EXO1, EXO5, EXOC1, EXOC2, EXOC3, EXOC3L1, EXOC3L4, EXOC4, EXOC6, EXOC7, EXOC8, EXOSC1, EXOSC10, EXOSC3, EXOSC4, EXOSC6, EXOSC7, EXOSC8, EXOSC9, EXPH5, EXT1, EXT2, EXTL1, EXTL2, EXTL3,
EYA3, EYS, EZH1, EZH2, EZR, F11R, F2R, F2RL1, F3, F5, F7, FA2H, FAAH, FAAH2, FAAP100, FAAP20, FAAP24, FABP3, FABP5, FABP6, FADD, FADS1, FADS2, FADS3, FAF1,
FAF2, FAH, FAHD1, FAHD2A, FAHD2B, FAIM2, FAM107A, FAM107B, FAM110A, FAM110C, FAM111A, FAM111B, FAM114A2, FAM117B, FAM120A, FAM120AOS, FAM120B, FAM131A, FAM131B, FAM131C, FAM133A, FAM133B, FAM135A, FAM13A, FAM13B,
FAM149A, FAM151B, FAM156A, FAM161A, FAM161B, FAM162A, FAM167A, FAM167B, FAM168A, FAM169A, FAM171A1, FAM174A, FAM174B, FAM174C, FAM177A1, FAM177B, FAM178B, FAM182B, FAM184A, FAM184B, FAM186A, FAM186B, FAM193A, FAM193B, FAM199X,
FAM204A, FAM20A, FAM20C, FAM216A, FAM217B, FAM218A, FAM220A, FAM221A, FAM221B, FAM222A, FAM222B, FAM227A, FAM227B, FAM228A, FAM228B, FAM229B, FAM234A, FAM234B, FAM237A, FAM240C, FAM241A, FAM241B, FAM24B, FAM25A, FAM25C,
FAM25G, FAM32A, FAM3B, FAM3C, FAM43A, FAM47E, FAM50A, FAM50B, FAM53A, FAM53C, FAM76B, FAM78A, FAM81A, FAM86B2, FAM89A, FAM89B, FAM8A1, FAM90A1, FAM91A1, FAM9B, FAN1, FANCA, FANCB, FANCC, FANCD2,
FANCE, FANCG, FANCI, FANCL, FANCM, FANK1, FAR1, FARP1, FARS2, FARSA, FAS, FASLG, FASN, FASTK, FASTKD1, FASTKD3, FASTKD4, FASTKD5, FAT1, FAT3, FAT4, FAU, FAXDC2, FBF1, FBH1,
FBL, FBLIM1, FBLL1, FBLN2, FBLN5, FBLN7, FBN1, FBN2, FBRS, FBRSL1, FBXL12, FBXL13, FBXL14, FBXL16, FBXL17, FBXL18, FBXL19, FBXL2, FBXL20, FBXL5, FBXL6, FBXL7, FBXL8, FBXL9P, FBXO10,
FBXO11, FBXO15, FBXO16, FBXO17, FBXO2, FBXO21, FBXO22, FBXO24, FBXO25, FBXO27, FBXO28, FBXO3, FBXO31, FBXO32, FBXO33, FBXO34, FBXO36, FBXO38, FBXO41, FBXO43, FBXO44, FBXO45, FBXO46, FBXO5, FBXO6,
FBXO7, FBXO9, FBXW11, FBXW2, FBXW4, FBXW5, FBXW7, FBXW8, FCAMR, FCGRT, FCHO1, FCHSD1, FCHSD2, FCMR, FCRL1, FCRL4, FCRL6, FCSK, FDFT1, FDPS, FDX2, FDXR, FECH, FEM1A, FEM1B,
FEN1, FER, FERMT1, FERMT2, FERMT3, FEZ1, FEZ2, FGD2, FGD4, FGD6, FGF1, FGF11, FGF12, FGF16, FGF17, FGF20, FGF21, FGF22, FGF5, FGF8, FGF9, FGFBP1, FGFBP3, FGFR1, FGFR3,
FGFR4, FGFRL1, FGGY, FGR, FH, FHAD1, FHDC1, FHIP1A, FHIP1B, FHIP2A, FHIP2B, FHL1, FHL2, FHL3, FIBCD1, FIBP, FICD, FIG4, FIGLA, FIGNL1, FIGNL2, FILIP1L, FIMP1, FIRRM, FIS1,
FITM2, FIZ1, FJX1, FKBP10, FKBP14, FKBP15, FKBP1A, FKBP1B, FKBP2, FKBP4, FKBP5, FKBP7, FKBP8, FKSG49, FKTN, FLACC1, FLAD1, FLCN, FLG, FLII, FLNA, FLNB, FLOT2, FLRT2, FLT1,
FLT3, FLT3LG, FLVCR1, FLVCR2, FLYWCH1, FLYWCH2, FMC1, FMN1, FMNL1, FMNL2, FMNL3, FMO1, FMO4, FMO5, FMR1, FN1, FN3K, FN3KRP, FNBP1, FNBP1L, FNBP4, FNDC10, FNDC11, FNDC3A, FNDC8,
FNIP1, FNIP2, FNTB, FOS, FOSB, FOSL1, FOSL2, FOXA1, FOXA2, FOXC1, FOXD3, FOXD4, FOXH1, FOXI1, FOXI3, FOXJ1, FOXJ2, FOXJ3, FOXK1, FOXK2, FOXL3, FOXM1, FOXN1, FOXN2, FOXN3,
FOXN4, FOXO1, FOXO3, FOXO4, FOXO6, FOXP1, FOXP2, FOXP4, FOXQ1, FOXRED2, FPGS, FPGT, FPR1, FPR2, FRA10AC1, FRAT2, FREM2, FREM3, FREY1, FRMD3, FRMD4A, FRMD4B, FRMD5, FRMD6, FRMPD1,
FRMPD2, FRRS1L, FRS2, FRS3, FRYL, FSAF1, FSCN1, FSCN2, FSD1, FSD1L, FSIP2, FST, FSTL3, FSTL4, FSTL5, FTCD, FTH1, FTL, FTO, FTSJ3, FUBP1, FUBP3, FUCA1, FURIN, FUS,
FUT1, FUT2, FUT3, FUT4, FUT6, FUT7, FUT8, FUT9, FUZ, FXN, FXR1, FXR2, FXYD1, FXYD2, FXYD3, FXYD5, FXYD7, FYB2, FYCO1, FYN, FYTTD1, FZD1, FZD10, FZD2, FZD3,
FZD4, FZD5, FZD6, FZD8, FZR1, G0S2, G2E3, G3BP2, G6PD, GAA, GAB1, GABARAP, GABARAPL2, GABBR2, GABPA, GABPB1, GABPB2, GABRA2, GABRB1, GABRE, GAD1, GAD2, GADD45A, GADD45B, GADD45G,
GADL1, GAK, GAL3ST1, GAL3ST2, GAL3ST4, GALC, GALE, GALK1, GALK2, GALNT10, GALNT11, GALNT12, GALNT14, GALNT16, GALNT17, GALNT18, GALNT2, GALNT3, GALNT4, GALNTL5, GALP, GALR1, GALT, GAMT, GAN,
GANC, GAPDH, GAPDHS, GAR1, GAREM2, GARIN1B, GARIN2, GARIN4, GARIN5A, GARNL3, GARRE1, GARS1, GART, GAS1, GAS2, GAS2L1, GAS2L3, GAS6, GASK1B, GAST, GATA2, GATA3, GATA6, GATAD1, GATAD2A,
GATAD2B, GATB, GATC, GATD1, GATM, GBA1, GBA2, GBF1, GBGT1, GBP5, GBX1, GCA, GCAT, GCC2, GCFC2, GCGR, GCH1, GCHFR, GCK, GCLC, GCLM, GCM2, GCN1, GCNT1, GCNT2,
GCSH, GDA, GDAP1, GDAP1L1, GDAP2, GDE1, GDF1, GDF11, GDF15, GDF5, GDI1, GDI2, GDNF, GDPD1, GDPD3, GDPD4, GDPD5, GEM, GEMIN2, GEMIN5, GEMIN6, GEMIN7, GEMIN8, GET1, GET3,
GET4, GFAP, GFER, GFI1B, GFM1, GFM2, GFOD1, GFPT1, GFPT2, GFRA1, GFRA3, GFUS, GFY, GGA1, GGA2, GGA3, GGACT, GGCX, GGH, GGN, GGNBP2, GGT1, GGT6, GGT7, GHDC,
GHRH, GHRHR, GID4, GID8, GIGYF2, GIMAP8, GIN1, GINM1, GINS2, GINS3, GIPC1, GIPR, GIT1, GIT2, GJA3, GJA4, GJB2, GJB3, GJB4, GJB6, GJC1, GJC2, GJC3, GJD2, GK5,
GKAP1, GLA, GLB1, GLCCI1, GLCE, GLDC, GLG1, GLI2, GLI4, GLIPR1L1, GLIPR1L2, GLIPR2, GLMN, GLMP, GLOD4, GLOD5, GLRA1, GLRA3, GLRB, GLRX, GLRX5, GLS, GLS2, GLT8D2, GLTP,
GLUD1, GLUD2, GLUL, GLYATL1, GLYATL2, GLYCTK, GLYR1, GMCL1, GMDS, GMEB2, GMFB, GMFG, GMIP, GMNC, GMNN, GMPPB, GMPR2, GMPS, GNA12, GNA14, GNA15, GNAI1, GNAI2, GNAL, GNAO1,
GNAQ, GNAS, GNAT1, GNAT2, GNB1, GNB1L, GNB2, GNB3, GNB4, GNB5, GNE, GNG10, GNG11, GNG13, GNG2, GNG4, GNG5, GNG8, GNGT1, GNL1, GNL3, GNMT, GNPAT, GNPDA1, GNPNAT1,
GNPTAB, GNPTG, GNS, GOLGA2, GOLGA3, GOLGA4, GOLGA5, GOLGA7, GOLGA7B, GOLGA8B, GOLGB1, GOLIM4, GOLM1, GOLM2, GOLPH3, GOLPH3L, GOLT1A, GOLT1B, GON4L, GON7, GORAB, GOSR1, GOSR2, GOT1, GOT2,
GP5, GPAA1, GPALPP1, GPAM, GPAT3, GPATCH11, GPATCH2L, GPATCH3, GPATCH4, GPBAR1, GPBP1, GPBP1L1, GPC1, GPC2, GPC3, GPC4, GPCPD1, GPD1, GPD2, GPER1, GPHA2, GPI, GPIHBP1, GPM6A, GPM6B,
GPN1, GPN3, GPNMB, GPR101, GPR108, GPR12, GPR132, GPR135, GPR137, GPR137C, GPR143, GPR146, GPR153, GPR157, GPR158, GPR15LG, GPR160, GPR161, GPR173, GPR176, GPR180, GPR19, GPR21, GPR25, GPR26,
GPR3, GPR33, GPR35, GPR37, GPR39, GPR4, GPR6, GPR68, GPR75, GPR83, GPR84, GPR87, GPRASP3, GPRC5A, GPRIN1, GPRIN2, GPS1, GPS2, GPSM2, GPT, GPT2, GPX2, GPX4, GRAMD1B, GRAMD1C,
GRAMD2A, GRAMD2B, GRAMD4, GRAP2, GRB14, GRB2, GRB7, GREB1, GREB1L, GRHL1, GRHL2, GRHL3, GRIA1, GRIA2, GRIA4, GRID2, GRID2IP, GRIK1, GRIK2, GRIK3, GRIK4, GRIK5, GRIN2A, GRIN2C, GRIN3B,
GRINA, GRIP1, GRIP2, GRIPAP1, GRK1, GRK2, GRK3, GRK4, GRK6, GRM2, GRM5, GRM8, GRN, GRPEL1, GRPEL2, GRTP1, GRWD1, GRXCR2, GSAP, GSDMA, GSDMB, GSDMD, GSDME, GSE1, GSG1,
GSK3A, GSK3B, GSKIP, GSN, GSPT1, GSR, GSS, GSTA4, GSTCD, GSTM4, GSTO1, GSTO2, GSTP1, GSX1, GSX2, GTF2A1, GTF2A2, GTF2B, GTF2E1, GTF2E2, GTF2F1, GTF2F2, GTF2H1, GTF2H2C, GTF2H3,
GTF2H4, GTF2H5, GTF2I, GTF2IRD1, GTF3A, GTF3C1, GTF3C2, GTF3C3, GTF3C4, GTF3C5, GTF3C6, GTPBP1, GTPBP10, GTPBP2, GTPBP3, GTPBP4, GTPBP6, GTPBP8, GTSE1, GUCA1A, GUCA2A, GUCA2B, GUCD1, GUCY1A1, GUCY1A2,
GUCY1B1, GUCY2D, GUF1, GUK1, GUSB, GVQW3, GXYLT1, GXYLT2, GYG1, GYS1, H1-0, H1-1, H1-2, H1-3, H1-4, H1-8, H2AC11, H2AC14, H2AC18, H2AC20, H2AC25, H2AC4, H2AC6, H2AC7, H2AZ1,
H2BC11, H2BC12, H2BC13, H2BC15, H2BC18, H2BC21, H2BC26, H2BC3, H2BC4, H2BC5, H3C1, H4C1, H6PD, HAAO, HACD1, HACD2, HACD3, HACL1, HACL2, HADH, HADHA, HAGH, HAGHL, HAP1, HAPLN1,
HAPLN3, HAPLN4, HAPSTR1, HARS1, HARS2, HAS1, HAS2, HAS3, HASPIN, HAT1, HAUS1, HAUS2, HAUS4, HAUS5, HAUS8, HAX1, HBEGF, HBG2, HBP1, HBQ1, HBS1L, HCFC1, HCFC1R1, HCFC2, HCN2,
HCRTR1, HCST, HDAC1, HDAC10, HDAC2, HDAC3, HDAC4, HDAC5, HDAC7, HDAC9, HDDC3, HDGF, HDGFL2, HDGFL3, HDHD2, HDHD3, HDHD5, HDIP1, HDLBP, HDX, HEATR5A, HEATR5B, HEATR6, HEATR9, HEBP2,
HECA, HECTD1, HECTD2, HECTD3, HECTD4, HECW1, HECW2, HEG1, HELB, HELQ, HELZ, HELZ2, HENMT1, HERC1, HERC3, HERC4, HERC5, HERC6, HERPUD1, HERPUD2, HES1, HES2, HES4, HES5, HES6,
HESX1, HEXA, HEXB, HEXD, HEXIM1, HEY1, HEY2, HEYL, HFE, HGFAC, HGH1, HGS, HGSNAT, HHEX, HHIP, HHIPL1, HIBCH, HIC1, HID1, HIF1A, HIF1AN, HIF3A, HIGD1C, HILPDA, HINFP,
HINT1, HINT2, HINT3, HIP1, HIP1R, HIPK1, HIPK3, HIRA, HIVEP1, HIVEP3, HJV, HK1, HK2, HLA-C, HLA-DMA, HLCS, HLF, HM13, HMBOX1, HMCES, HMCN1, HMCN2, HMG20A, HMG20B, HMGA1,
HMGA2, HMGB1, HMGB2, HMGCL, HMGCLL1, HMGCR, HMGN1, HMGN2, HMGN3, HMGN4, HMMR, HMOX1, HMOX2, HMSD, HMX2, HNF1B, HNF4G, HNRNPA0, HNRNPA1, HNRNPA2B1, HNRNPA3, HNRNPAB, HNRNPC, HNRNPD, HNRNPDL,
HNRNPF, HNRNPH1, HNRNPH2, HNRNPH3, HNRNPK, HNRNPL, HNRNPM, HNRNPU, HNRNPUL1, HOATZ, HOMER1, HOMER2, HOMEZ, HOOK1, HOOK2, HOOK3, HOXA1, HOXA4, HOXA6, HOXA7, HOXA9, HOXB2, HOXB4, HOXB7, HOXB9,
HOXC10, HOXC11, HOXC4, HOXC6, HOXC9, HOXD1, HOXD10, HOXD11, HOXD3, HOXD8, HOXD9, HP1BP3, HPCAL1, HPCAL4, HPD, HPF1, HPGD, HPN, HPRT1, HPS1, HPS3, HPS4, HPS5, HPSE, HPX,
HR, HRAS, HRCT1, HRG, HRH1, HRK, HROB, HS1BP3, HS2ST1, HS3ST1, HS3ST2, HS3ST3A1, HS3ST3B1, HS3ST4, HS3ST5, HS3ST6, HS6ST2, HSBP1L1, HSCB, HSD11B1L, HSD11B2, HSD17B1, HSD17B10, HSD17B12, HSD17B14,
HSD17B4, HSD17B7, HSD3B7, HSDL1, HSDL2, HSF1, HSF2, HSF2BP, HSF4, HSH2D, HSP90AA1, HSP90AB1, HSP90B1, HSPA12A, HSPA1A, HSPA1B, HSPA1L, HSPA2, HSPA4, HSPA4L, HSPA6, HSPA8, HSPB2, HSPB2-C11orf52, HSPB6,
HSPB8, HSPB9, HSPBAP1, HSPBP1, HSPD1, HSPE1, HSPE1-MOB4, HSPG2, HSPH1, HTATIP2, HTR1B, HTR1D, HTR2B, HTR5A, HTR7, HTRA1, HTRA2, HTRA4, HTT, HUNK, HUS1, HVCN1, HYCC1, HYCC2, HYI,
HYKK, HYLS1, HYOU1, IAH1, IARS1, IARS2, IBA57, IBTK, ICA1, ICA1L, ICAM1, ICAM5, ICE1, ICE2, ID1, ID2, ID3, IDE, IDH2, IDH3A, IDH3B, IDH3G, IDI1, IDNK, IDS,
IDUA, IER2, IER3IP1, IER5, IER5L, IFFO1, IFFO2, IFI16, IFI27, IFIH1, IFIT1B, IFIT2, IFIT3, IFITM1, IFITM2, IFNA14, IFNAR1, IFNAR2, IFNL1, IFNLR1, IFNW1, IFRD1, IFRD2, IFT122, IFT140,
IFT172, IFT20, IFT25, IFT27, IFT38, IFT52, IFT54, IFT56, IFT57, IFT74, IFT80, IFT88, IFTAP, IGDCC3, IGDCC4, IGF1R, IGF2, IGF2BP1, IGF2BP2, IGF2BP3, IGF2R, IGFALS, IGFBP2, IGFBP3, IGFBP5,
IGFBP6, IGFBP7, IGFL2, IGFL3, IGFL4, IGFLR1, IGFN1, IGHMBP2, IGLV1-40, IGLV1-47, IGLV1-51, IGLV11-55, IGLV3-10, IGLV5-45, IGLV6-57, IGLV9-49, IGSF11, IGSF22, IGSF23, IGSF3, IGSF8, IGSF9, IGSF9B, IKBKB, IKBKE,
IKBKG, IKZF1, IKZF2, IKZF3, IKZF4, IKZF5, IL10RA, IL10RB, IL12A, IL12RB1, IL13, IL15, IL15RA, IL17C, IL17RB, IL17RC, IL17RD, IL18, IL19, IL1A, IL1B, IL1R2, IL1RAP, IL20, IL20RA,
IL21R, IL22RA1, IL23A, IL24, IL27RA, IL31RA, IL34, IL36G, IL36R, IL38, IL40, IL4I1, IL4R, IL5, IL5RA, IL6, IL6R, IL6ST, IL7, IL7R, ILDR1, ILDR2, ILF2, ILF3, ILK,
ILKAP, ILRUN, IMMP1L, IMMP2L, IMMT, IMP3, IMP4, IMPA1, IMPA2, IMPACT, IMPDH2, INAFM1, INAFM2, INAVA, INCA1, INF2, ING1, ING2, ING3, ING4, ING5, INHBA, INHBB, INIP, INKA1,
INKA2, INO80, INO80B, INO80B-WBP1, INO80C, INO80E, INPP1, INPP4A, INPP4B, INPP5A, INPP5E, INPP5F, INPP5J, INPP5K, INPPL1, INSIG1, INSIG2, INSL6, INSM2, INSR, INSRR, INTS1, INTS10, INTS11, INTS12,
INTS13, INTS14, INTS15, INTS2, INTS4, INTS5, INTS6, INTS7, INTS8, INTS9, INTU, INVS, IP6K1, IP6K2, IPMK, IPO13, IPO4, IPO5, IPO7, IPO8, IPO9, IPPK, IQANK1, IQCB1, IQCC,
IQCE, IQCH, IQCK, IQCM, IQCN, IQGAP1, IQGAP2, IQSEC1, IQUB, IRAG1, IRAG2, IRAK1, IRAK1BP1, IRAK2, IRAK3, IRAK4, IREB2, IRF1, IRF2, IRF2BP2, IRF2BPL, IRF3, IRF5, IRF6, IRF7,
IRF9, IRGQ, IRS2, IRX1, IRX2, IRX2-DT, IRX4, IRX5, ISCA1, ISCA2, ISG15, ISG20, ISG20L2, ISL1, ISL2, ISLR2, ISM1, ISM2, ISOC1, ISOC2, IST1, ISY1, ISYNA1, ITFG1, ITFG2,
ITGA1, ITGA10, ITGA2, ITGA3, ITGA5, ITGA6, ITGA7, ITGA9, ITGAE, ITGAL, ITGAM, ITGAV, ITGB1, ITGB1BP1, ITGB2, ITGB3BP, ITGB4, ITGB5, ITGB6, ITGB7, ITGB8, ITGBL1, ITM2C, ITPA, ITPK1,
ITPKA, ITPKC, ITPR1, ITPR2, ITPR3, ITPRID2, ITPRIP, ITSN1, ITSN2, IVD, IVL, IVNS1ABP, IZUMO4, JADE1, JADE2, JADE3, JAG1, JAG2, JAK1, JAM3, JARID2, JCAD, JCHAIN, JDP2, JKAMP,
JMJD1C, JMJD4, JMJD6, JMJD7, JMJD8, JMY, JOSD1, JOSD2, JPH1, JPH3, JPH4, JPT1, JPT2, JRK, JRKL, JSRP1, JTB, JUN, JUNB, JUND, JUP, KALRN, KANK1, KANK2, KANK3,
KANSL1, KANSL2, KANSL3, KANTR, KARS1, KASH5, KAT14, KAT2A, KAT2B, KAT5, KAT6A, KAT6B, KAT8, KATNA1, KATNAL1, KATNAL2, KATNB1, KATNBL1, KATNIP, KAZALD1, KBTBD11, KBTBD12, KBTBD3, KBTBD4, KBTBD8,
KCMF1, KCNA2, KCNAB1, KCNAB2, KCNAB3, KCNB1, KCNB2, KCNC3, KCNC4, KCND1, KCND3, KCNE5, KCNG1, KCNG3, KCNG4, KCNH2, KCNH3, KCNH4, KCNH5, KCNH6, KCNH8, KCNIP1, KCNIP2, KCNIP4, KCNJ10,
KCNJ11, KCNJ12, KCNJ15, KCNJ2, KCNJ3, KCNJ4, KCNJ5, KCNJ5-AS1, KCNK1, KCNK12, KCNK13, KCNK3, KCNK4, KCNK6, KCNK9, KCNMA1, KCNMB4, KCNN2, KCNN3, KCNQ1, KCNQ2, KCNQ3, KCNQ4, KCNQ5, KCNS2,
KCNS3, KCNT1, KCNV1, KCP, KCTD1, KCTD10, KCTD11, KCTD12, KCTD13, KCTD14, KCTD16, KCTD17, KCTD18, KCTD19, KCTD2, KCTD21, KCTD3, KCTD5, KCTD7, KCTD9, KDELR2, KDF1, KDM1A, KDM1B, KDM2B,
KDM3A, KDM3B, KDM4A, KDM4B, KDM4C, KDM5C, KDM5D, KDM6A, KDM8, KDSR, KEAP1, KHDC1, KHDC4, KHDRBS1, KHDRBS2, KHDRBS3, KHK, KHNYN, KIAA0040, KIAA0232, KIAA0319, KIAA0319L, KIAA0513, KIAA0586, KIAA0825,
KIAA0930, KIAA1143, KIAA1191, KIAA1217, KIAA1328, KIAA1549, KIAA1586, KIAA1614, KIAA1671, KIAA1958, KICS2, KIF11, KIF12, KIF13A, KIF13B, KIF14, KIF15, KIF16B, KIF17, KIF18A, KIF18B, KIF19, KIF1A, KIF1B, KIF1C,
KIF20A, KIF20B, KIF21A, KIF23, KIF25, KIF26A, KIF26B, KIF3B, KIF3C, KIF5A, KIF5C, KIF6, KIF7, KIF9, KIFBP, KIFC2, KIFC3, KIN, KIRREL2, KIRREL3, KIT, KL, KLC1, KLC2, KLC3,
KLC4, KLF10, KLF13, KLF16, KLF3, KLF4, KLF6, KLHDC10, KLHDC2, KLHDC4, KLHDC7B, KLHDC8A, KLHDC9, KLHL11, KLHL17, KLHL18, KLHL2, KLHL20, KLHL21, KLHL22, KLHL23, KLHL24, KLHL26, KLHL27, KLHL28,
KLHL3, KLHL30, KLHL32, KLHL35, KLHL36, KLHL40, KLHL42, KLHL5, KLHL7, KLK1, KLK11, KLK15, KLK6, KLK7, KLLN, KLRG1, KLRG2, KLRK1, KMT2A, KMT2B, KMT2C, KMT2D, KMT2E, KMT5A, KMT5B,
KMT5C, KNDC1, KNL1, KNOP1, KNSTRN, KNTC1, KPLCE, KPNA1, KPNA3, KPNA4, KPNA5, KPNA6, KPNA7, KPNB1, KPTN, KRABD2, KRABD5, KRAS, KREMEN1, KREMEN2, KRI1, KRR1, KRT10, KRT10-AS1, KRT13,
KRT14, KRT15, KRT16, KRT17, KRT18, KRT19, KRT2, KRT20, KRT31, KRT34, KRT5, KRT6A, KRT6B, KRT7, KRT75, KRT8, KRT80, KRT82, KRT85, KRTAP12-4, KRTAP2-3, KRTAP2-4, KRTAP3-1, KRTAP4-6, KRTAP4-8,
KRTAP5-2, KRTAP9-1, KRTAP9-3, KRTAP9-4, KRTAP9-6, KRTAP9-8, KRTCAP2, KRTCAP3, KRTDAP, KSR1, KSR2, KTN1, KXD1, KYAT1, KYAT3, L1CAM, L2HGDH, L3MBTL1, L3MBTL2, L3MBTL3, L3MBTL4, LACC1, LACTB, LACTB2, LAD1,
LAMA3, LAMA4, LAMA5, LAMB2, LAMB3, LAMC2, LAMC3, LAMP1, LAMP3, LAMTOR1, LAMTOR2, LAMTOR3, LAMTOR5, LANCL1, LAPTM4A, LARGE1, LARGE2, LARP1, LARP1B, LARP4B, LARP6, LARP7, LARS1, LARS2, LASP1,
LASP1NB, LAT, LAT2, LATS1, LATS2, LAYN, LBHD2, LBP, LBR, LCA5L, LCAT, LCE1A, LCE1B, LCE1E, LCE3E, LCE6A, LCK, LCLAT1, LCMT1, LCN10, LCN12, LCN15, LCN2, LCN6, LCNL1,
LCOR, LCORL, LCP1, LDAF1, LDAH, LDB1, LDHA, LDHAL6A, LDHAL6B, LDHB, LDHC, LDLR, LDLRAD4, LDOC1, LECT2, LEF1, LEFTY1, LEFTY2, LEMD1, LEMD2, LEMD3, LEO1, LEP, LEPR, LEPROTL1,
LETM1, LFNG, LGALS1, LGALS3, LGALS4, LGALS8, LGALS9, LGALSL, LGI1, LGI3, LGI4, LGMN, LGR6, LHFPL4, LHPP, LHX1, LHX3, LHX4, LHX9, LIAS, LIF, LIFR, LIG1, LIG3, LIG4,
LILRB3, LIMA1, LIMCH1, LIMD1, LIMD2, LIME1, LIMK1, LIMK2, LIMS1, LIN28A, LIN28B, LIN52, LIN54, LIN7B, LIN7C, LINGO1, LINGO3, LINS1, LIPA, LIPG, LIPH, LIPK, LIPT1, LIPT2, LITAF,
LIX1L, LLGL2, LLPH, LMAN1L, LMAN2L, LMBR1, LMBR1L, LMBRD1, LMF1, LMNB1, LMNTD1, LMNTD2, LMO1, LMO3, LMO4, LMO7, LMO7DN, LMOD3, LMTK1, LMTK2, LMTK3, LMX1B, LNP1, LNPEP, LNX1,
LNX2, LOC100505841, LOC102723971, LOC112694756, LOC114841037, LOC400499, LOC441493, LOC645967, LONP1, LONP2, LONRF1, LONRF2, LOX, LOXL3, LPAR1, LPAR2, LPAR3, LPAR5, LPAR6, LPCAT1, LPCAT4, LPGAT1, LPIN1, LPIN2, LPIN3,
LPO, LPP, LPXN, LRAT, LRATD1, LRATD2, LRBA, LRCH3, LRCH4, LRCOL1, LRFN2, LRFN4, LRFN5, LRGUK, LRIF1, LRIG1, LRIG2, LRIG3, LRIT2, LRMDA, LRP1, LRP10, LRP11, LRP12, LRP2,
LRP2BP, LRP3, LRP5, LRP5L, LRP6, LRP8, LRPPRC, LRR1, LRRC1, LRRC14, LRRC14B, LRRC20, LRRC23, LRRC24, LRRC26, LRRC27, LRRC32, LRRC34, LRRC36, LRRC37A3, LRRC37B, LRRC4, LRRC40, LRRC41, LRRC42,
LRRC43, LRRC45, LRRC46, LRRC47, LRRC49, LRRC56, LRRC57, LRRC63, LRRC7, LRRC8A, LRRC8B, LRRC8C, LRRC8D, LRRC8E, LRRD1, LRRFIP1, LRRFIP2, LRRIQ1, LRRIQ3, LRRK1, LRRK2, LRRN1, LRRN2, LRRN4, LRRN4CL,
LRSAM1, LRTM2, LRTOMT, LSG1, LSM10, LSM11, LSM12, LSM14A, LSM14B, LSM2, LSM3, LSM4, LSM5, LSM7, LSP1, LSR, LSS, LTA4H, LTAP1, LTB, LTB4R, LTBP2, LTBP3, LTBP4, LTBR,
LTC4S, LTF, LTO1, LTV1, LUC7L, LUC7L2, LURAP1, LURAP1L, LUZP1, LUZP2, LVRN, LXN, LY6D, LY6E, LY6G5B, LY6G5C, LY6H, LY6K, LY75, LY96, LYAR, LYL1, LYN, LYNX1, LYPD1,
LYPD3, LYPD5, LYPD6, LYPD6B, LYPLA1, LYPLAL1, LYRM1, LYRM2, LYRM4, LYRM7, LYSET, LYSMD2, LYSMD3, LYSMD4, LYST, LZIC, LZTR1, LZTS2, LZTS3, M1AP, M6PR, MAB21L1, MAB21L3, MAB21L4, MACC1,
MACF1, MACROD1, MACROD2, MACROH2A1, MAD1L1, MAD2L1, MADCAM1, MADD, MAEA, MAEL, MAF1, MAFA, MAFB, MAFG, MAFK, MAG, MAGEF1, MAGEH1, MAGI1, MAGI2, MAGI3, MAGOH, MAGOHB, MAIP1, MAK16,
MAL2, MALT1, MAMDC4, MAML1, MAML2, MAML3, MAMSTR, MAN1A1, MAN1A2, MAN1B1, MAN1C1, MAN2A2, MAN2B1, MAN2B2, MAN2C1, MANBA, MANEAL, MANF, MANSC1, MAOA, MAOB, MAP1A, MAP1LC3A, MAP1LC3B, MAP1S,
MAP2, MAP2K1, MAP2K3, MAP2K5, MAP2K6, MAP3K1, MAP3K10, MAP3K11, MAP3K13, MAP3K15, MAP3K20, MAP3K21, MAP3K4, MAP3K5, MAP3K6, MAP3K7, MAP3K7CL, MAP3K8, MAP3K9, MAP4, MAP4K1, MAP4K2, MAP4K3, MAP4K4, MAP4K5,
MAP6, MAP6D1, MAP7, MAP7D1, MAP7D2, MAP9, MAPDA, MAPK1, MAPK10, MAPK12, MAPK13, MAPK14, MAPK1IP1L, MAPK4, MAPK6, MAPK7, MAPK8, MAPK8IP1, MAPK8IP2, MAPK8IP3, MAPK9, MAPKAP1, MAPKAPK3, MAPKAPK5, MAPKBP1,
MAPRE2, MAPRE3, MARCHF1, MARCHF10, MARCHF2, MARCHF3, MARCHF4, MARCHF5, MARCHF6, MARCHF7, MARCHF8, MARCHF9, MARK1, MARK2, MARK3, MARK4, MARS1, MARS2, MARVELD1, MARVELD2, MARVELD3, MAS1, MASP2, MAST1, MAST3,
MAST4, MASTL, MAT1A, MAT2A, MATCAP1, MATCAP2, MATK, MATR3, MAU2, MAVS, MAX, MAZ, MB, MBD1, MBD2, MBD3, MBD3L1, MBD4, MBD5, MBIP, MBLAC1, MBLAC2, MBNL1, MBNL2, MBOAT1,
MBOAT2, MBOAT7, MBP, MBTD1, MBTPS1, MBTPS2, MC1R, MC3R, MC5R, MCAM, MCAT, MCC, MCCC1, MCCC2, MCEE, MCF2L, MCF2L2, MCFD2, MCL1, MCM2, MCM3, MCM3AP, MCM4, MCM5, MCM6,
MCM7, MCM8, MCM9, MCMBP, MCMDC2, MCOLN2, MCOLN3, MCPH1, MCRIP1, MCRIP2, MCTP1, MCTP2, MCU, MCUB, MCUR1, MDFI, MDFIC, MDGA1, MDH1, MDH2, MDK, MDM2, MDM4, MDN1, MDP1,
ME1, ME3, MEAF6, MECOM, MECP2, MECR, MED10, MED12L, MED13, MED13L, MED14, MED15, MED16, MED19, MED20, MED22, MED23, MED24, MED25, MED26, MED28, MED30, MED31, MED4, MED6,
MED8, MED9, MEF2A, MEF2B, MEF2C, MEF2D, MEFV, MEGF11, MEGF6, MEGF8, MEGF9, MEI1, MEIOB, MEIOC, MEIS1, MEIS2, MEIS3, MELK, MEOX1, MEPCE, MEPE, MESD, MEST, MET, METAP1,
METAP1D, METAP2, METRN, METRNL, METTL1, METTL14, METTL15, METTL16, METTL17, METTL18, METTL21A, METTL22, METTL23, METTL24, METTL25, METTL25B, METTL26, METTL27, METTL2A, METTL2B, METTL4, METTL5, METTL6, METTL8, METTL9,
MEX3B, MEX3D, MFAP2, MFAP3, MFAP3L, MFAP5, MFF, MFGE8, MFHAS1, MFN1, MFN2, MFNG, MFRP, MFSD1, MFSD12, MFSD2B, MFSD6, MFSD6L, MFSD8, MGA, MGAT1, MGAT4A, MGAT4B, MGAT5B, MGME1,
MGMT, MGP, MGRN1, MGST1, MGST3, MIA2, MIA3, MIB1, MIB2, MICAL1, MICAL2, MICAL3, MICALL1, MICALL2, MICB, MICOS10-NBL1, MICOS13, MID1IP1, MIDN, MIEF1, MIEF2, MIEN1, MIER1, MIER2, MIER3,
MIF, MIF4GD, MIGA1, MIGA2, MIIP, MIMS1, MINDY1, MINDY2, MINDY3, MINK1, MIOS, MIOX, MIPEP, MIPOL1, MIS12, MIS18A, MISFA, MISO1, MISP, MISP3, MITD1, MIX23, MKKS, MKLN1, MKNK1,
MKNK2, MKRN1, MKRN2, MKX, MLEC, MLF1, MLH1, MLKL, MLLT1, MLLT10, MLLT3, MLLT6, MLNR, MLPH, MLST8, MLX, MLXIP, MLXIPL, MLYCD, MMAA, MMAB, MMACHC, MMADHC, MMD, MMEL1,
MMP1, MMP11, MMP15, MMP16, MMP17, MMP2, MMP21, MMP23B, MMP24OS, MMP25, MMP28, MMP9, MMRN2, MMS19, MMUT, MNAT1, MND1, MNMIP1, MNS1, MNT, MNX1, MOAP1, MOB1A, MOB3A, MOB3B,
MOB4, MOCOS, MOCS2, MOGAT3, MOGS, MOK, MON1A, MON1B, MORC2, MORC4, MORF4L1, MORF4L2, MORN2, MORN3, MORN4, MOSPD1, MOSPD2, MOSPD3, MOV10, MOV10L1, MPC2, MPDU1, MPDZ, MPG, MPHOSPH10,
MPHOSPH8, MPHOSPH9, MPI, MPLKIP, MPND, MPO, MPP2, MPP3, MPRIP, MPST, MPV17, MPV17L, MPV17L2, MPZ, MPZL2, MPZL3, MR1, MRAP, MRC2, MRE11, MRFAP1, MRFAP1L1, MRGBP, MRGPRF, MRI1
